Organism: Homo sapiens
Source: Harmonizome dataset HPO Gene-Disease Associations
Set type: phenotype
Association: gene-phenotype associations by mapping disease genes to disease phenotypes
Measurement: association by data aggregation

Genes (55):
- PROP1 (PROP paired-like homeobox 1)
- NRAS (NRAS proto-oncogene, GTPase)
- TNXB (tenascin XB)
- TRHR (thyrotropin releasing hormone receptor)
- CHRM3 (cholinergic receptor muscarinic 3)
- RAF1 (Raf-1 proto-oncogene, serine/threonine kinase)
- DUOX2 (dual oxidase 2)
- NF1 (neurofibromin 1)
- TPO (thyroid peroxidase)
- SOS1 (SOS Ras/Rac guanine nucleotide exchange factor 1)
- CD96 (CD96 molecule)
- THRB (thyroid hormone receptor beta)
- GPC4 (glypican 4)
- THRA (thyroid hormone receptor alpha)
- MAP2K2 (mitogen-activated protein kinase kinase 2)
- KRAS (KRas proto-oncogene, GTPase)
- ATP7A (ATPase copper transporting alpha)
- IYD (iodotyrosine deiodinase)
- RIT1 (Ras like without CAAX 1)
- TSHR (thyroid stimulating hormone receptor)
- HESX1 (HESX homeobox 1)
- NKX2-5 (NK2 homeobox 5)
- POU1F1 (POU class 1 homeobox 1)
- DIS3L2 (DIS3 like 3'-5' exoribonuclease 2)
- BRAF (B-Raf proto-oncogene, serine/threonine kinase)
- XYLT1 (xylosyltransferase 1)
- SLC5A5 (solute carrier family 5 member 5)
- CANT1 (calcium activated nucleotidase 1)
- GPC3 (glypican 3)
- TG (thyroglobulin)
- SKI (SKI proto-oncogene)
- KAT6B (lysine acetyltransferase 6B)
- FBN1 (fibrillin 1)
- TSHB (thyroid stimulating hormone subunit beta)
- B3GALT6 (beta-1,3-galactosyltransferase 6)
- SNAP29 (synaptosome associated protein 29)
- ACTG2 (actin gamma 2, smooth muscle)
- MCOLN1 (mucolipin TRP cation channel 1)
- NKX2-1 (NK2 homeobox 1)
- SLC26A4 (solute carrier family 26 member 4)
- FLNB (filamin B)
- MANBA (mannosidase beta)
- RMRP (RNA component of mitochondrial RNA processing endoribonuclease)
- LHX4 (LIM homeobox 4)
- PTPN11 (protein tyrosine phosphatase non-receptor type 11)
- COL3A1 (collagen type III alpha 1 chain)
- B4GALT7 (beta-1,4-galactosyltransferase 7)
- A2ML1 (alpha-2-macroglobulin like 1)
- DUOXA2 (dual oxidase maturation factor 2)
- COLEC11 (collectin subfamily member 11)
- INSR (insulin receptor)
- PAX8 (paired box 8)
- LHX3 (LIM homeobox 3)
- FOXE1 (forkhead box E1)
- CHRNG (cholinergic receptor nicotinic gamma subunit)

Gene list: aplasia/hypoplasia of the abdominal wall musculature
Absence or underdevelopment of the abdominal musculature. (Human Phenotype Ontology, HP_0010318)
Link: http://compbio.charite.de/hpoweb/showterm?id=HP:0010318
